Organism: Homo sapiens
Source: GenCC gene-disease validity submissions

Genes (1):
- GJA1 (gap junction protein alpha 1): limited (autosomal dominant, Ambry Genetics); strong (autosomal dominant, Genomics England PanelApp); strong (autosomal dominant, Labcorp Genetics (formerly Invitae)) PMID:25168385 PMID:25398053; moderate (autosomal dominant, G2P) PMID:30924322

Disease: erythrokeratodermia variabilis et progressiva 3
Identifier: MONDO:0033013
